# alpha-amino acid metabolic process

Organism: Homo sapiens
Source: Harmonizome dataset GO Biological Process Annotations 2023
Set type: biological process
Association: gene-biological process associations from curated gene annotations
Measurement: association by literature curation

The chemical reactions and pathways involving an alpha-amino acid. (Gene Ontology, GO_1901605)

Genes (30):
AADAT, ALDH6A1, ASPG, ASPNAT, ASS1, ATP7A, CBS, CPS1, DDAH1, DDAH2, DPEP1, GNMT, HNF4A, IYD, KMO, KYAT1, KYAT3, MMUT, MTHFD1, MTHFR, MTR, MTRR, NOX4, RIMKLA, RIMKLB,
SLC25A12, SLC25A13, SLC25A2, SRR, THAP4

Link: http://amigo.geneontology.org/amigo/term/GO_1901605
